Organism: Homo sapiens
Source: Harmonizome dataset Reactome Pathways 2014
Set type: pathway

Genes (11):
VPS37D, UBB, VPS37C, TSG101, VPS28, UBA52, RPS27A, VPS37B, NMT2, VPS37A, UBC

Gene list: Membrane binding and targetting of GAG proteins
Link: http://www.reactome.org/PathwayBrowser/#/R-HSA-174490
